Set: intracellular monoatomic cation homeostasis
Species: Homo sapiens
Database: Harmonizome dataset GO Biological Process Annotations 2023
Description: Any process involved in the maintenance of an internal steady state of cations at the level of a cell. (Gene Ontology, GO_0030003)
Link: http://amigo.geneontology.org/amigo/term/GO_0030003
Set type: biological process
Association: gene-biological process associations from curated gene annotations
Measurement: association by literature curation

Genes (191):
ABCB6, ABCB7, ALAS2, ANK2, ANKRD9, APP, ARF1, ATP12A, ATP13A1, ATP13A2, ATP13A3, ATP13A4, ATP13A5, ATP1A1, ATP1A2, ATP1A3, ATP1A4, ATP1B1, ATP1B2, ATP1B3, ATP2A1, ATP2A2, ATP2A3, ATP2B4, ATP2C1,
ATP2C2, ATP4A, ATP4B, ATP6AP1, ATP6V0A2, ATP6V0D1, ATP6V1A, ATP6V1G1, ATP7A, ATP7B, B2M, BMP6, BOLA2, CALCB, CALR, CASQ2, CASR, CAV1, CCDC22, CCL1, CCL11, CCL13, CCL14, CCL15, CCL19,
CCL23, CCL3, CCL5, CCL7, CCL8, CCR1, CCR2, CD40, CDH5, CHERP, CHRNA7, CLDN16, CNNM4, COX11, COX19, CP, CSRP3, CTRC, CXCL12, CYB561A3, CYBRD1, DHRS7C, DMPK, DRD3, DRD4,
DRD5, EDN1, EDN2, EDN3, EDNRA, ELANE, ERFE, F3, FBXL5, FLVCR1, FRRS1, FTH1, FTL, FTMT, FXN, FXYD2, GCM2, GDF2, GLRX3, HAMP, HEPHL1, HFE, HJV, HMOX1, HTR2A,
HTR2B, HTR2C, IREB2, ISCU, KCNJ2, KCNMA1, LCK, LETM1, LETM2, LETMD1, MT2A, MT3, MYC, NDFIP1, NPTN, NUBP1, PICALM, PKHD1, PLN, PRND, PRNP, PTH1R, RGN, RMDN3, RYR2,
SCARA5, SCNN1A, SCNN1B, SCNN1D, SCNN1G, SLC10A7, SLC11A1, SLC11A2, SLC12A2, SLC22A17, SLC24A1, SLC24A2, SLC24A3, SLC24A4, SLC24A5, SLC30A1, SLC30A10, SLC30A2, SLC30A5, SLC30A7, SLC30A8, SLC30A9, SLC39A10, SLC39A12, SLC39A13,
SLC39A14, SLC39A4, SLC39A5, SLC39A6, SLC39A7, SLC39A8, SLC39A9, SLC40A1, SLC41A1, SLC46A1, SLC4A11, SLC8A1, SLC8A2, SLC8A3, SLC8B1, SLC9A1, SMAD4, SOD1, SPPL2C, STC1, STC2, STIM1, STIM2, STOML2, TESMIN,
TFR2, TFRC, TMC8, TMEM165, TMEM203, TMPRSS4, TMPRSS6, TNNI3, TPCN2, TPT1, TRDN, TRPA1, TRPV4, VAPB, VMA12, VMA22
